# negative regulation of stress fiber assembly (GO:0051497)

Organism: Homo sapiens
Source: miEAA, GO Annotations mature

microRNAs (4):
- hsa-miR-21-5p
- hsa-miR-149-5p
- hsa-miR-138-5p
- hsa-miR-20a-5p
